Organism: Rattus norvegicus
Source: Rat Genome Database disease ontology annotations
Evidence codes: ISO sequence orthology

Genes annotated directly (1):
- Hmbs (hydroxymethylbilane synthase): ISO from OMIM; ISO from ClinVar PMID:10657149

Disease: ENCEPHALOPATHY, PORPHYRIA-RELATED
This disease is an autosomal recessive disorder characterized by the onset of progressive neurologic abnormalities in early infancy. Features include global developmental delay, poor walking or inability to walk, impaired intellectual development, hypotonia, ataxia, dysarthria, spasticity, ocular abnormalities, and peripheral neuropathy. Laboratory studies show increased plasma and urinary levels of the putatively neurotoxic porphyrin precursors delta-aminolevulinic acid (ALA), porphobilinogen (PBG), and uroporphyrin resulting from deficient HMBS enzymatic activity.
Identifier: DOID:9003823
Synonyms: ENCEP; porphyria-related encephalopathy
Parent terms: is a porphyria; is a Metabolic Brain Diseases, Inborn
